Organism: Homo sapiens
Source: miEAA, miRPathDB GO Molecular function mature

microRNAs (5):
hsa-miR-141-3p, hsa-miR-26a-5p, hsa-miR-29a-3p, hsa-miR-29b-3p, hsa-miR-29c-3p

microRNA set: methylcytosine dioxygenase activity
